# progressive external ophthalmoplegia with mitochondrial dna deletions, autosomal recessive 6

Organism: Homo sapiens
Source: GenCC gene-disease validity submissions

Genes (1):
- RRM1 (ribonucleotide reductase catalytic subunit M1): moderate (autosomal recessive, PanelApp Australia) PMID:35617047; limited (autosomal recessive, G2P) PMID:35617047; limited (autosomal dominant, G2P) PMID:35617047

Identifier: MONDO:0957993
